positive regulation of catabolic process (GO:0009896)
Caenorhabditis elegans, WormEnrichr library Coexpression Predicted GO Biological Process 2018

Set type: genes predicted for the term from their co-expression with genes already linked to it

Genes (186):
exc-5 csnk-1 ida-1 hda-4 pitr-1 hpo-11 hlh-30 cpna-5 exc-7 ncr-1 nlp-14 fbxl-1 marc-5 sbt-1 plc-1 rabx-5 unc-7 scpl-1 par-1 qui-1 zfp-1 odr-10 lin-59 syd-1 mgl-3
lfe-2 unc-51 ncx-4 siah-1 kcnl-2 aex-3 gei-17 catp-7 npr-28 lgc-50 glc-1 tbc-8 ptp-3 K09E9.4 prk-1 ceh-14 dop-2 olrn-1 daf-4 egl-8 hif-1 etr-1 gar-2 cpna-1 ipla-2
nhr-6 syx-2 ace-2 nxf-1 flp-3 ptl-1 lgc-56 glo-4 twk-7 egl-4 sod-4 daf-8 unc-11 sma-10 kin-1 scd-2 ppm-2 nkb-1 F21D12.3 rimb-1 ceh-18 unc-10 plpp-1.1 bre-3 C24A8.6
unc-94 unc-79 unc-73 slo-1 gcy-12 ckr-2 mef-2 pad-1 F10E7.9 tom-1 egl-44 M03C11.1 unc-43 swt-1 mdt-15 nipi-3 unc-116 skn-1 dgk-1 pde-1 abt-2 sma-9 kin-29 snt-5 grk-2
tank-1 unc-2 ist-1 atgp-1 clp-1 tax-6 lgc-39 gpb-1 rbf-1 scrm-1 mnk-1 aat-5 tbc-14 vhp-1 F54D1.6 sek-1 mgl-2 trk-1 unc-103 pde-4 pdfr-1 gbb-1 bar-1 tub-2 cfi-1
tpa-1 rbc-1 cab-1 jnk-1 abts-3 tat-2 lite-1 dkf-2 egl-21 unc-18 dlk-1 daf-16 unc-108 rei-2 pde-3 dop-5 tbc-17 gpa-7 C18B12.4 trp-2 jph-1 egl-2 slo-2 dyn-1 nhl-2
mlk-1 pde-2 gpcp-1 ras-1 cdka-1 klf-1 let-756 kpc-1 lin-14 hlh-11 saeg-1 C38C3.4 clp-4 unc-14 camt-1 cyld-1 unc-53 nog-1 cebp-1 zfh-2 ubc-8 let-23 Y47G6A.5 rig-6 pkc-1
egl-10 unc-64 kin-2 nca-2 daf-5 ccch-1 kcc-2 gid-2 unc-9 unc-13 unc-16
